GO term: negative regulation of termination of RNA polymerase II transcription, poly(A)-coupled
Species: Danio rerio
Database: Gene Ontology annotations
Description: Any process that stops, prevents or reduces the frequency, rate or extent of termination of RNA polymerase II transcription, poly(A)-coupled.
Identifier: GO:2000805
Parent terms: is a negative regulation of termination of RNA polymerase II transcription; is a regulation of termination of RNA polymerase II transcription, poly(A)-coupled
Regulates: negatively regulates termination of RNA polymerase II transcription, poly(A)-coupled
Aspect: biological process
Evidence codes: IBA biological aspect of ancestor

Genes annotated directly (2):
- scaf4a (SR-related CTD-associated factor 4a): involved in, IBA
- scaf4b (SR-related CTD-associated factor 4b): involved in, IBA
